decreased frequency of paradoxical sleep
Rattus norvegicus, Rat Genome Database, Mammalian Phenotype annotations

decreased incidence or duration of the sleep stage in which dreams occur and the body undergoes marked changes including rapid eye movement, loss of reflexes, and increased pulse rate and brain activity

Identifier: MP:0012286
Synonyms: decreased frequency of rapid eye movement sleep; decreased frequency of REM sleep
Parent terms: is a abnormal frequency of paradoxical sleep

Genes whose perturbation gives this phenotype (1):
- Grin2b (glutamate ionotropic receptor NMDA type subunit 2B): PMID:40827489
